U1 snRNP binding
Xenopus tropicalis, Gene Ontology annotations

Binding to a U1 small nuclear ribonucleoprotein particle.

Identifier: GO:1990446
Parent terms: is a snRNP binding
Aspect: molecular function
Evidence codes: IBA biological aspect of ancestor

Genes annotated directly (2):
- rbm23 (RNA binding motif protein 23): enables, IBA
- rbm39 (RNA binding motif protein 39): enables, IBA
